Organism: Homo sapiens
Source: Probes & Drugs

Targets (30):
- PRKACA (protein kinase cAMP-activated catalytic subunit alpha): inhibitor; biochemical pActivity 7.95
- PKN2 (protein kinase N2): inhibitor; biochemical pActivity 6.74
- RPS6KB1 (ribosomal protein S6 kinase B1): inhibitor; biochemical pActivity 7.33
- CDKL5 (cyclin dependent kinase like 5): inhibitor; biochemical pActivity 6.94
- AKT3 (AKT serine/threonine kinase 3): inhibitor; biochemical pActivity 5.83
- PRKAA1 (protein kinase AMP-activated catalytic subunit alpha 1): inhibitor; biochemical pActivity 6.35
- PRKG1 (protein kinase cGMP-dependent 1): inhibitor; biochemical pActivity 7.85
- PRKCA (protein kinase C alpha): inhibitor; biochemical pActivity 7.3
- RPS6KA5 (ribosomal protein S6 kinase A5): inhibitor; biochemical pActivity 6.05
- PRKCQ (protein kinase C theta): inhibitor; biochemical pActivity 7.67
- PRKX (protein kinase cAMP-dependent X-linked catalytic subunit): inhibitor; biochemical pActivity 7.22
- ROCK2 (Rho associated coiled-coil containing protein kinase 2): inhibitor; biochemical pActivity 7.6
- NUAK2 (NUAK family kinase 2): inhibitor; biochemical pActivity 7.22
- JAK2 (Janus kinase 2): inhibitor; biochemical pActivity 6.53
- PRKCB (protein kinase C beta): inhibitor; biochemical pActivity 7.13
- GRK2 (G protein-coupled receptor kinase 2): inhibitor; biochemical pActivity 6.23
- CDC42BPB (CDC42 binding protein kinase beta): inhibitor; biochemical pActivity 7.76
- CDC42BPG (CDC42 binding protein kinase gamma): inhibitor; biochemical pActivity 7.59
- PRKD2 (protein kinase D2): inhibitor; biochemical pActivity 5.98
- PRKAA2 (protein kinase AMP-activated catalytic subunit alpha 2): inhibitor; biochemical pActivity 5.96
- PRKCD (protein kinase C delta): inhibitor; biochemical pActivity 7.57
- CDC42BPA (CDC42 binding protein kinase alpha): inhibitor; biochemical pActivity 6.89
- ROCK1 (Rho associated coiled-coil containing protein kinase 1): inhibitor; biochemical pActivity 7.77
- NUAK1 (NUAK family kinase 1): inhibitor; biochemical pActivity 7.29
- CHEK1 (checkpoint kinase 1): inhibitor; biochemical pActivity 7.48
- PRKAG1 (protein kinase AMP-activated non-catalytic subunit gamma 1): inhibitor; biochemical pActivity 6.23
- PRKAG2 (protein kinase AMP-activated non-catalytic subunit gamma 2): inhibitor; biochemical pActivity 6.81
- PKN1 (protein kinase N1): inhibitor; biochemical pActivity 7.2
- PRKACB (protein kinase cAMP-activated catalytic subunit beta): inhibitor; biochemical pActivity 7.77
- PKN3 (protein kinase N3): inhibitor; biochemical pActivity 5.85

Compound: RO4367842-001
